Organism: Homo sapiens
Source: DIANA-TarBase v9

Targets supported by HITS-CLIP (126):
COL19A1 BIRC6 CKAP5 SCP2 SLC26A11 MAP2 YME1L1 ASIC4 MTCL1 SNRPB DPYSL3 ANGPTL2 NSD1 THAP11 PAFAH1B1 PDS5A ATG2B SIN3B KLHL36 MAP4K4 DNAH1 HRH2 TMBIM1 VSIR SIK2
SP4 ASPHD2 PCDH11Y KDM5B CYFIP2 NCAM1 HPS1 PFN2 MEF2C NR3C1 P4HTM RRBP1 TTBK2 GABRA1 CACNA1D GLS2 PKIA ABL2 UTP20 YY1AP1 HMBS PRPF8 CHSY3 SRRM4 AP1G1
HGSNAT ENC1 ATRX PPM1A HLA-DRB5 NEFM MACF1 MTMR2 MYCBP2 RBM25 VSIG10 NDUFB9 UNC80 ADGRL1 ENSG00000285382 HLA-DRB1 UHMK1 DHCR7 ATP2B3 DSP EDC4 TBCK OTUD7B MFAP3L SHROOM3
UEVLD C21orf91 COMMD7 PNPLA6 CASP3 CERS6 GPX3 NIPBL COPS7A TBK1 FIP1L1 RAD54L2 SLC46A3 RAC3 SLC2A1 BRD10 ATP6V1C1 SUPT20H ENSG00000289758 TMEM181 CAMK2N1 ENSG00000268614 BTD EPS15 RNFT2
ARL3 FOS EP300 FASN GAD1 ERP44 ATP2A2 NDUFA6 KIF5C SLC6A1 PSEN1 SESN3 TMEM203 ARMCX5 USP24 EFHC2 SIPA1L2 KCNN2 TOR1AIP2 SERPINI1 LRRTM4 DDI2 RAD21 DKK1 PEBP1
PRKRA

Targets supported by Luciferase Reporter Assay (1):
CD276

microRNA: hsa-miR-665
